Organism: Homo sapiens
Source: Rat Genome Database disease ontology annotations
Evidence codes: IAGP association of genotype and phenotype

Genes annotated directly (1):
- CELSR1 (cadherin EGF LAG seven-pass G-type receptor 1): IAGP from ClinVar; IAGP from OMIM; IAGP from ClinVar PMID:25741868; 1 more

Disease: Lymphatic Malformation 9
An autosomal dominant disorder characterized by the onset of lower-extremity lymphedema in the first decades of life. Caused by heterozygous mutation in the CELSR1 gene on chromosome 22q13. (OMIM)
Identifier: DOID:9009156
Synonyms: CELSR1-RELATED CONDITION; LMPHM9
Parent terms: is a hereditary lymphedema
